Cell type: Epithelial cell, Uterus
Species: Homo sapiens
Database: CellMarker 2.0
Cell Ontology: CL:0000066
Papers: Immunohistochemical reactivity of a monoclonal antibody prepared against human ovarian carcinoma on normal and pathological female genital tissues. Tumori 1989 (PMID 2481353)
Tissue: Uterus
Condition: normal

Marker genes (1):
- FOLR1 (folate receptor alpha): experiment (PMID 2481353)
